GO term: regulation of cell-cell adhesion
Species: Xenopus laevis
Database: Gene Ontology annotations
Description: Any process that modulates the frequency, rate or extent of attachment of a cell to another cell.
Identifier: GO:0022407
Parent terms: is a regulation of cell adhesion
Regulates: regulates cell-cell adhesion
Child terms with annotated genes: negative regulation of cell-cell adhesion (10); positive regulation of cell-cell adhesion (8); regulation of homotypic cell-cell adhesion (4); regulation of cell-cell adhesion involved in gastrulation (1); regulation of leukocyte cell-cell adhesion (25)
Aspect: biological process
Evidence codes: IEA electronic annotation

Genes annotated directly: acts upstream of or within, IEA (4):
pkp1.S, pkp1.L, tyk2.L, jak2.L

Further genes annotated to more specific terms (31):
bcl6.S, brd4.L, pdcd1lg2.L, btn2a2.L, popdc1.L, cd86.S, bcl6.L, pag1.S, ambra1.S, pdcd1l2l.L, cd274.L, grem1.L, znf703.S, tmx1.S, tmx1.L, klhl25.L, vtcn1.2.L, vtcn1.L, btn2a2.S, brd4.S, hsph1.L, pag1.L, znf703.L, foxo3.L, pdcd1lg1.L,
cblb.L, hsph1.S, cblb.S, sox12.S, icoslg.S, vsig4.L
